# RFX2 (regulatory factor X2)

Organism: Homo sapiens
Source: ChEA3 tissue library, colon
Content: genes co-expressed with the factor in samples of this tissue

Co-expressed genes (300):
NQO2, IL1RAP, PLIN5, KCNJ15, MEIOC, NARF, DUSP19, VNN3P, UNC79, RPH3A, CDC20B, CRYBB2P1, ZNF333, FCAR, MR1, IFT22, RP11-551L14.4, RP11-44F14.1, CEP126, TMEM40, FAAP20, TCEANC2, ZNF568, BEST1, FOXL2NB,
ZNF835, MTRFR, CMSS1, TOGARAM2, RP11-382D8.5, FAM124A, DRC8, ZDHHC15, TMEM91, UNC45B, RP11-111M22.2, CYB5R4, ZNF250, P2RX7, KIN, SLC25A45, SLC12A3, CRB1, ZNF200, AP1M1, C12orf76, MGAT4C, PINLYP, TBC1D7, INKA2,
ZYG11A, FAM151B, MCF2L2, HINFP, GLB1L3, CATSPERG, LGI1, DDX25, SLC9B1, TTC7B, CHST12, ZNF826P, CPAMD8, TRMT10B, GRM7, ZNF542P, KCTD19, CTD-2206N4.4, CTCFL, PPP5D1P, CCDC157, PNPLA1, AP3B2, SLC9A4, TCAF2,
TMEM78, KCNE1, ARHGAP15, CD300LD, U2AF1L4, HRH4, NOS2P3, ABRAXAS1, TTC34, TMEM116, CACNA1E, KLRD1, SHISAL2A, PAAF1, ALG11, MOK, CASP14, L2HGDH, EFHC1, LINC02898, MRPS17P1, PROSER3, CERS5, EPPIN, ZFP42,
SLFN12L, GFI1B, MAGI2, KCNA7, RNFT2, AP4S1, ZNF667, ANKLE1, CMC2, WDR17, ORAI2, PCDHA4, CCDC144BP, PCDH15, CIMIP5, CDKL5, CACNB4, ZNF284, KCNH5, ZNF445, C3orf62, ADAMTS4, RP11-484L7.2, C12orf60, CCDC30,
ADAMTS16, ZC3H11D, RILPL1, CFAP251, ABCA9, CLLU1, CCT6B, PDZD7, CNDP1, FBXO15, B3GAT1, ABHD1, SLC27A1, CLEC1B, TMEM213, ZNF99, MPLKIP, MORN3, LDHAL6CP, TPTEP1, OLAH, C2orf81, ATP8B3, UBOX5, NPHP1,
ST8SIA5, ABCB9, SLC24A2, BEND2, KRTAP9-6, DAAM1, IDO2, RP5-1000K24.2, NANOG, JAKMIP2, GOLGA8IP, OLA1P3, SLC1A6, SCLY, GNRHR2, PXYLP1, ZNF483, SCRG1, SCD5, ORC6, EML6, CDK4P1, ANGPT4, ADCY2, C1orf167,
CACNA1A, SLCO1A2, KIF6, AP002962.1, DRC7, ZNF626, SYNE1, ZKSCAN3, RP11-74M13.4, RHD, DTWD1, NEGR1, FAM153B, PGBD4, GPR137C, ZNF382, ATG10, XKR5, BTBD7P1, WHAMMP2, ERVW-1, CSMD2, LPAL2, ARSG, PNLIPRP1,
KAT7, NOS1, CFAP69, PPM1K, ZNF493, TRPM8, INO80C, KCNE4, UTS2B, PTGIR, ZFP82, HIF3A, PLEKHD1, ZNF225, KIR3DX1, NTRK3, CHRNB4, EIF4E, ARHGAP22, ZNF716, METTL6, IQCF3, MDM4, TNFSF13B, CDH7,
FAAP24, KCNV1, SPN, CATIP, DNAL1, GRM6, RBM22P2, LRRC2, KLHL33, AC008072.1, WHAMMP3, REV3L, EFCAB6, RP11-583F2.1, NXNL2, PKD1L2, CSTPP1, CACNG8, GBP1P1, SLC36A3, ADGRD2, AGBL1, ZNF566, ANKRD20A19P, LCMT2,
LETM2, SPATA6L, HYKK, FAM221A, ZNF780A, IFT81, ANKFN1, OPA3, ZNF791, CEP89, NCMAP, TPH2, TNFRSF9, CCDC169, SV2C, GCSAML, CTD-2369P2.10, RGS22, FBXO24, KCNB1, CA5B, ARMC10, SRD5A1, ATP5F1AP10, ZNF471,
FAM228B, FGF13, CFAP107, CLN5, HOPX, CCDC144A, ZSCAN30, GSG1, IZUMO1, EFCAB12, CADM2, SEC14L6, SFT2D3, DRAXIN, HNRNPA1P54, DNMT3A, ZNF233, NIM1K, PATE4, ZNF419, INPP5B, PDCD6IPP2, FYB2, ZNF555, CNR2
